Kinase: DYRK3 (dual specificity tyrosine phosphorylation regulated kinase 3)
Species: Homo sapiens
Database: KEA3, prePPI library
Content: binding partners predicted by PrePPI

Interacting proteins (346):
ABL1, ABL2, ACAP2, ACIN1, ACVR1, ACVR1B, ACVR1C, ACVR2A, AGAP3, AGO2, AKT1, AKT3, ALAS2, ALK, ANK1, ANKEF1, ANKK1, ANKLE1, ANKRD24, ANKRD33, ANKRD34B, ANKRD37, ANKRD54, ANKS4B, APC,
APOA5, APP, ARNT, ASB10, ASB12, ASB14, ASB15, ASB6, ATM, ATP2C1, AURKA, AXIN1, BARD1, BARX1, BCL3, BCL6, BCORL1, BMPR1B, BMX, BRAF, BRCA1, CAMK1, CAMK1D, CAMK1G, CAMK2A,
CAMKV, CASP3, CASP8, CCNA1, CCNA2, CCNB1, CCNB2, CCNB3, CCND1, CCND3, CCNE1, CCNE2, CCNF, CCNG1, CCNG2, CCNP, CD28, CDC14B, CDC37, CDC42, CDK1, CDK11A, CDK11B, CDK15, CDK19,
CDK2, CDK4, CDK5, CDK5R1, CDK5R2, CDK6, CDK7, CDK8, CDK9, CDKL3, CDKL4, CDKN2A, CDKN2B, CHEK1, CHEK2, CHUK, CIT, CLK1, CLK2, CLK3, CLK4, CREB1, CREBBP, CRKL, CSNK1A1,
CSNK1E, CSNK1G2, CSNK2A1, CSNK2A2, CSNK2A3, CSNK2B, CTNNB1, CTNNBL1, DAPK3, DCLK1, DCLK2, DGKI, DGKZ, DYRK1A, DYRK1B, DYRK2, DYRK3, DZANK1, EGFR, EIF2AK2, EP300, EPHA10, EPHA5, ERBB2, ERBB3,
ERN1, ERN2, ESPN, ESPNL, ETS1, FANK1, FBXO25, FOXO3, GAB2, GAK, GNB1, GNB4, GRB2, GRK2, GRK4, GRK5, GRK7, GSK3A, GSK3B, H4C16, HDAC1, HDAC2, HDAC4, HIPK1, HIPK3,
HIPK4, HOXA5, HOXB6, HSP90AA1, HSP90AB1, HSPA8, HSPD1, IKBKB, IKBKG, ILK, INHBA, INPP5D, IRS2, ITGA4, ITK, JAK1, JAK2, JMJD6, KALRN, KIT, KMT2A, LATS1, LATS2, LCK, LDB1,
LIMK1, LYN, MAK, MAP2K1, MAP2K3, MAP2K7, MAP3K10, MAP3K19, MAP3K20, MAP3K21, MAP3K8, MAPK1, MAPK10, MAPK11, MAPK12, MAPK13, MAPK14, MAPK3, MAPK4, MAPK6, MAPK7, MAPK8, MAPK8IP3, MAPK9, MAPKAPK2,
MAPKAPK5, MAPRE1, MAPRE3, MAST4, MEN1, MINK1, MITF, MMS19, MSH6, MUSK, MYC, MYH9, MYLK3, MYLK4, NEDD4L, NEK10, NEK5, NEK9, NFKB2, NFKBIA, NFKBID, NFKBIZ, NLK, NOTCH1, NOTCH2,
NOTCH4, PAK1, PAK2, PAK4, PCBP2, PDGFRB, PDPK1, PDPK2P, PHKG2, PIM1, PIM3, PIN1, PKM, PKN3, PKNOX1, PLA2G6, PLCG2, PLK1, PLK2, PLK3, PLK4, PML, PNCK, POTEI, POTEJ,
PPP1CA, PPP1CB, PPP1CC, PPP1R12A, PPP1R12B, PPP1R16A, PPP1R27, PPP2CA, PPP2CB, PRDX2, PRDX3, PRKAA1, PRKAA2, PRKACA, PRKACB, PRKACG, PRKAR1B, PRKAR2A, PRKAR2B, PRKCA, PRKCD, PRKCI, PRKCQ, PRKD1, PRKD3,
PRKX, PRKY, PRNP, PSKH1, PSKH2, PTK2, PTK2B, PXK, RAD23B, RAI14, RB1, RIPK2, RPS14, RPS17, RPS6, RPS6KA2, RPS6KA4, RPS6KB1, RPS6KB2, RPS6KC1, SCYL1, SCYL3, SF3A1, SH2B2, SH2B3,
SH3GL3, SHC1, SIRT1, SMAD3, SNRK, SORL1, SP1, SPEG, SPTA1, SRC, SRPK1, SRPK2, SRPK3, STAT1, STAT3, STAT5A, STAT5B, STK11, STK17A, STK25, STK3, STK32C, STK4, SUMO1, SUMO2,
SYK, TAF1, TAL1, TANC1, TGFBR1, TGFBR2, THRA, TP53, TRAF6, TRIB3, TRIM28, TRIO, TSSK2, USH1G, VCAM1, YWHAB, YWHAE, YWHAG, YWHAH, YWHAQ, YWHAZ
